Organism: Homo sapiens
Source: miEAA, miRPathDB Reactome mature

microRNAs (11):
- hsa-miR-664a-3p
- hsa-miR-100-5p
- hsa-miR-30d-3p
- hsa-miR-4760-3p
- hsa-miR-579-3p
- hsa-miR-5696
- hsa-miR-664b-3p
- hsa-miR-30e-3p
- hsa-miR-4301
- hsa-miR-582-5p
- hsa-miR-30a-3p

microRNA set: CREB1 phosphorylation through the activation of CaMKII/CaMKK/CaMKIV cascasde
